RMG-I
Homo sapiens, Enrichr library DepMap CRISPR GeneDependency CellLines 2023

Set type: genes whose CRISPR knockout reduces the fitness of a cancer cell line
Resource: https://depmap.org/

Genes (516):
COP1, MRPL24, RRN3, SLC39A10, HNRNPA1, CA5A, RICTOR, RHPN2, C18ORF21, TNNT2, PDCL, DOLK, FERMT2, CDC25B, MRPS30, FLOT1, ZFAND5, SNRPD3, FAR2, NUTM2A, DIDO1, RPL13A, INTS14, SLC3A2, EGLN1,
NPEPPS, RILPL1, CDH1, UAP1, HCFC1R1, UFM1, ZC3H13, ZNHIT1, LCE1F, CRYGD, OR6C6, RPS10, MAEA, SNRNP48, MEMO1, FAF2, PIK3CA, VPS4B, KRT33A, THRAP3, MRPL58, IWS1, XCL1, YWHAZ, AKT2,
NPB, ATXN7L3, USF2, ISYNA1, PRCC, PI4K2A, RPL15, HSBP1, ABHD17A, MICOS10, MIB1, FBLIM1, H2AC7, LST1, CADM4, KATNB1, TMSB10, BTAF1, CEP43, ARID1A, PARL, MTRF1L, BHLHE40, SPNS1, STX4,
HMGB3, CNOT2, VPS54, H3-3B, TIMM8A, TRNAU1AP, FAM229A, ARL4D, PPP2R2A, SAP130, ASH1L, ZDHHC18, POGZ, ANKRD36, PLEKHG3, DERL2, PRDM10, MAPKAP1, SOWAHC, MED19, SLC12A7, RAB18, OR4K1, WDR44, SMIM3,
RELA, CPAP, IL6R, CENPF, GPI, SETD5, OR1D5, WDR62, FKBP1A, BRCA2, EFR3A, PARD3, SPRR1B, TOM1L1, ARHGAP29, CCDC93, HOXD13, RB1CC1, SRRM2, RABIF, XPR1, SERF2, PRPF39, CTDNEP1, SPTSSA,
CCDC9, VPS4A, MSL1, ACTR5, PFAS, RAB10, ZC3H10, SMIM7, UBE2H, GSDMB, AQP7, KRTAP4-4, MINDY2, CEP85, CYB5B, MZT2A, SMG1, TSC22D2, TOX4, IDH3A, AIFM1, KIF18B, RCOR1, LENG8, NCKAP1,
UBE2G2, EMC4, KIDINS220, PABIR1, RPL21, CCDC12, CFDP1, NPM1, WDR36, SSBP1, VPS52, SLC25A10, ZFC3H1, NAGLU, RBM10, IL6ST, SEC62, PTDSS1, MIMS1, ZFR, VOPP1, KRTAP21-1, RAB6A, KIAA2013, HOXB5,
NXT1, UBC, RER1, CHD8, ARID2, EPOP, EEF1AKMT3, NSUN5, OR4C46, TEDC2, OR4N2, TSLIG3B, UCHL5, KLHL11, RPL6, BAP1, DDA1, KRT8, MCMBP, TSEN34, OR10H2, EMC6, RHOA, RNASEK, SMPD4,
SCPEP1, XYLT2, MIPEP, ATP5MG, BECN1, PBRM1, ANKRD17, TMEM201, SVBP, ZFX, NFKBIE, CITED4, PRDX2, NME2, PEX1, SUMO2, FOXM1, HAPSTR1, SCAF1, H3C4, TOR2A, TRUB2, PKN2, UQCC3, KRTAP10-9,
KRTAP4-3, INHBE, ELOF1, PTP4A2, MEAF6, UXS1, TAF1D, BNIP2, COG6, NDUFAF3, HOXB9, MIOS, PAN2, ARF1, MRPS18B, BAZ1B, MBTD1, ADAT3, LRRC37A3, HNRNPR, NDUFS2, EIF5AL1, ZFP36L2, GOLGA6B, NCOA6,
METTL15, ZZZ3, PLEKHM1, CNOT9, RANBP1, PDCD5, TMEM82, SLX9, METTL2B, VPS53, OR2T2, CEP350, IER3, COX6C, SLC33A1, SLMAP, AKIRIN1, PAK2, ADRM1, INTS4, ANKRD11, H4C1, ATP5MC1, ELF2, COQ2,
SLIRP, COG4, AUP1, FOXO1, JTB, KCTD10, APC, TUBG2, USE1, MTFMT, CHCHD3, IPPK, ARHGEF7, SFTA2, SP1, RNF25, NFRKB, PARD6B, TSPYL5, NDUFB1, UBE2J1, SLC25A28, RAB11A, SMARCA4, TFAP2A,
OR10C1, UBE2O, ACVR1B, MATR3, FGFR1OP2, NFE2L2, BCAS3, ITPK1, RHOG, UBA6, CCDC137, ZNF468, SREBF2, XKR8, PRRC2A, WASF2, VPS26A, PTMS, PTAR1, TCERG1, NUP35, USP17L13, SURF4, RPL7L1, TMX2,
SDHAF1, CSNK1D, KMT2D, LRRC3C, RPS2, AHCYL1, LIMD2, PEX6, KMT2A, IMPDH2, PRAMEF20, FOSL2, CSH2, MRPL50, H2AC25, CYC1, KIAA1143, MMGT1, PXN, POLR1G, FAM168A, CEBPB, RCOR2, NFE2L3, FAAP20,
MAPK14, CYP2A13, NDUFA8, ITPA, COXFA4, COMMD2, LCE2C, CIAO2A, ATP23, EXOC8, RPL23A, TRIM61, RRAGA, DNTTIP1, ZNF658, SEPHS2, RAPGEF1, NCOA4, EPC1, TBC1D20, MECOM, GLRX3, TP73, CARM1, LGALS7B,
CITED2, TYRO3, ERBB2, EIF5B, C1QBP, KCNK5, RSAD1, DNAJA1, SETDB1, RPL36A, ATP1B3, UBR5, TAF4, CNIH4, PYM1, TADA2A, HNF1B, ZC3H12A, EEF1E1, IMMT, OR1E2, PIK3R4, EGR2, IPO5, PPM1E,
RBM33, INTS10, EGFR, BCL3, RGP1, BRIP1, RPL35A, ARL16, ZNF593, BRK1, EXOC2, STRIP1, MTMR4, PAX8, COASY, KLHL21, CNBP, WASHC3, TAFAZZIN, PTK2, POLQ, EIF1AY, TRMT61B, ANKRD65, METTL1,
SCNM1, TAF3, STARD7, MRPS28, OSBPL9, FUBP1, H2AC8, KRTAP4-8, TACC3, GSDMA, PSG2, SAMD4B, ENO1, RPSA, TBL1XR1, WWTR1, USP32, SLC2A1, ZFP36L1, SPINT1, SNAP29, PIAS1, TYW1B, SH3BP5L, SINHCAF,
MYBL2, SCYL1, TRIM43, INTS15, BRAP, SMG8, BRD2, C19orf25, STXBP3, GTSE1, PSMG1, RAB7A, ZW10, RNF168, NIPBL, TLN1, BET1, PITRM1, PPP6R3, RFK, CLK2, DPPA3, MRPL17, MIIP, COMMD3,
DROSHA, COX11, KRT31, FAM50A, WDR70, BRD7, CCDC22, MAP2K3, GMNN, HOXC10, MED24, NASP, CCND3, DHX40, MT2A, COIL, MIDEAS, MDM2, C2orf68, TMEM41B, WDR26, BLTP2, ZNF273, KMT5B, GNB1,
CORO1C, NISCH, WDR48, PIK3R2, RTTN, CMIP, NDE1, H1-2, EHMT2, NAA30, SIGLEC11, UBE2Z, SELENOW, SLC25A38, MYG1, MT1X
